Organism: Mus musculus (genes given as human orthologs)
Source: Harmonizome dataset Allen Brain Atlas Adult Mouse Brain Tissue Gene Expression Profiles
Set type: tissue
Association: gene-tissue associations by differential expression of gene across tissues
Measurement: gene expression by in situ hybridization

High expression (1644):
CYP4F22 LAD1 CANX MAFK WNT8A PARP12 TNS3 DYNC2I1 PMPCA PPM1M ACTRT2 EPHB3 SSR2 RNASE9 RCAN1 PDLIM7 C11orf91 LRTM1 NIPAL1 F8 SETD5 TMEM67 LILRA5 ZC3H12D TUT1
HDGF GNAO1 CCDC191 RPL37A TEX9 DOP1B SMC1B CLIC1 EXOSC10 POLR2K SCRG1 COL6A2 MMP15 ACER3 TRIR NAE1 RPS16 SOX14 SLC6A6 B3GAT3 ATF7 GRTP1 CST7 TERF1 ART5
TRAPPC6B HEATR1 MTERF3 PLK4 CIAO1 ABHD16A VASH1 CHORDC1 SHROOM1 ZNF410 FRAT1 NUP210 SNRPD3 SIRT4 GUCY2C SLC68A1 PCSK1N NMU RIPK3 NDUFA5 SLIT2 ADCY3 GDPD2 INTS8 LZTFL1
SDC4 DNM2 KCNE4 BLK MIOX SURF4 KBTBD7 ZNF250 SSR1 SESN3 DNMBP WDR81 PKIG PHTF2 DONSON TLE2 AIMP2 DNAH1 SLC35A1 TTC4 SNAP47 RPS19 TXNDC11 ATP10A GAL3ST4
GRIN2D UBXN2A DOCK7 CFD TMEM175 BAZ2B POFUT2 PTAFR NYNRIN SGCZ C2orf68 ADGRV1 WBP1 RBM4 RSRC1 MND1 EPB41L2 LRRC45 CHD2 TMC8 HOOK3 OR4D6 NUP205 LRP5 KCTD9
IFT52 POU2F1 KIF18A BIRC5 ABCA13 GTF2H3 CD80 GALNT11 FAR1 TOP3A XBP1 GOLPH3L EPCAM SOD1 POLQ SST TP53RK SH3PXD2B PACC1 FCER1G SLC2A10 RPL21 PLXNC1 EP300 SPOUT1
SMG9 STX16 CDC25C MATK CFLAR MRGPRD BSX ZFAND6 DERL2 RUFY4 MAEL AFF4 RER1 BRI3BP SRP14 RNF135 STAT1 APOBEC3B RPL37 RABL2A YJU2 SH3TC2 SOX12 RAB24 KIAA1328
MMAA ZNF91 PTX4 ZBTB7A DMWD HCN3 AGRP SAP18 C14orf180 ASB4 SPINDOC DND1 RNF168 STMN3 USF1 TCEA2 MAGEL2 RPS6 TOR2A KLF4 CLPSL2 MKLN1 WASHC1 FADS1 DHX36
NAA15 ANAPC4 CAMK2G ZFAND2B PARP8 RIN2 PLAC1 SGMS1 MYEF2 RPN1 OPN1LW MTRF1L NPR2 RPS6KA6 ETF1 PCDHGA12 POU2AF1 LDB1 LYPD3 DUS3L CCR2 HM13 MSI1 CALR3 NAA60
CMPK1 RPS11 ZPBP ASGR1 OR9Q1 TMC6 LRPAP1 EPPIN PHAX UNC5D FBXL5 SYTL4 PSMG2 RFC3 CLEC12A ACTN4 SLC17A9 P3H1 MTF1 PLAGL1 FOXJ3 CENPO GNAZ PLA2G6 PTBP1
IPO9 RALBP1 CITED1 CERS5 NIT2 ZFAND5 FCHO2 FSCN2 DLX1 NAA80 UNC5B GRB10 GNAS FCER2 PLAAT1 SLC33A2 RNF139 SLC26A8 VIL1 E2F3 SEC61B MYOM3 EPHB4 PSMG1 RASSF6
KLHL18 TAPBPL TSGA10 BIRC6 CYP26A1 SLC3A1 USP21 ITLN1 IL17RC EFNA5 COL4A3 NOTO SPATS1 DPP9 DDHD1 FRRS1 HADH MBNL3 CUL7 NPY SLC5A3 SCNN1A RTCB COX7A2L ATP6V1C1
GREB1 KLHL10 SCARF1 HNF1B TRAF5 RFX1 N4BP2 CHST7 CRTC3 FZD8 ODAD1 THOC3 LSM12 ITGB7 UTF1 UGP2 TOR1A C3orf38 PCNX4 PELO CD63 CDK2 IFT74 TMEM222 GSPT2
CAAP1 CCR10 NPY1R P3H2 STAT3 NLE1 GRIP1 RPL4 LRRIQ4 PSMD4 SUPT6H CCL17 SLC5A11 KDM5A PGF PSMG3 VPS4A APC2 USP37 FMO1 AGER GPAT4 SLX9 SORCS2 PLXNB2
SEBOX OLFML1 SEZ6L TXNL4A ARHGEF17 GABRQ RPL6 GDF15 TP53BP1 LGALS12 HYAL4 SMIM7 CHGA PLEKHO2 FBXO8 SSBP4 CLCC1 DNAJB12 SHISA2 ATG3 PP2D1 FOLR2 IL20RB SLC15A2 EBI3
CDKN2C GPR101 PHTF1 CCDC15 NPDC1 CCDC18 ITFG1 TRPC5 RPL8 SNX9 MTM1 SGPP1 CD84 LRRD1 SRP72 DUOXA1 POR HES1 SZT2 RBM11 ZMYND10 EBF2 ABCB7 CHRDL1 UCP2
GTF2I BSG RNPS1 SOX11 IFT46 DCBLD1 RPS26 RALGPS2 CYP1A1 FAM178B ATF3 DCAF10 ADCY6 TUBA3E OLFML2B TNXB CIAO3 ENKUR POPDC1 PLIN5 MORC3 CDK5R2 RRAS2 HSPB7 PRKAG2
CCDC6 PLAC8L1 NXT1 SEC61G RBPJL TGIF2LX DRAP1 DDX11 TXNDC5 TMEM176B NUF2 RAX METAP1D VMA22 KRT17 ACTR2 SGSM1 KCTD14 RHBDL3 GSTM4 NUP43 SRD5A1 CHRNA2 SELENOT SAFB
PICALM BMAL1 PRKN IL21 DRAM1 MTX1 ZDBF2 GALNT15 NFKB1 TNFSF18 TSLIG3A PRR18 RABEP2 ARHGAP36 CSTA SNAPC2 OAF MTMR10 CCT4 ZNF205 MBD6 FGG RAD54B EPM2AIP1 PPM1G
KCNV2 OSTC USP53 SENP7 PELI3 KRT84 TIMP3 PCDHGB5 TTLL9 MEOX2 NIPSNAP3A PSMB4 TSR3 TAF4 BCAN FHL5 IGFALS GNL1 FLT1 DNAJC17 CSNK1D RP1L1 TIGD3 RPL7L1 SLC35B3
EMC9 KNG1 GPX3 RPS15A TRIM25 ZNF551 PHF21B SORL1 SIX3 MORF4L1 LEFTY1 BMP15 IL2RA UBE3A SFSWAP ZNRD2 ANKRD10 ARID1A RPGR NARS2 ANGPT2 OPN4 NIPAL2 P2RX7 ARL4C
ZFP82 DNTT TMEM218 CDHR2 CHPF2 TTC8 TEX35 UBASH3A ARL16 RNASE1 TREX1 DDX5 LOC102723899 ADISSP CTSA FANCB GATA1 CGA FANCD2OS UTS2 CEBPA ENKD1 RIMBP2 MIER3 HSPE1
MTX2 SPTA1 MTMR4 HNMT PSMA6 SBNO1 IDO1 TUT4 PAPOLA NUDCD2 CD4 GC C10orf62 TREM1 FGD6 CLEC1A DNMT3B ADGRL2 RHBDD2 OTOR GIGYF2 PSD RPS10 CAMK1G SLC35B2
DVL1 TEX22 ADI1 THOC5 BCL3 ULK3 RNF128 PDE6H WDR77 CNN1 SBNO2 PSMD14 PDILT HES7 TM4SF4 RAPGEF1 NR4A2 ME2 LFNG CFAP410 GAB2 ATAD1 PIK3C2G JUNB ZNF664
RSU1 INHA ATP8B2 ZNF773 TSLP DPM3 GJB5 ANGPTL3 C19orf44 SLC7A1 ADH5 CEP57 KIF12 WNT1 CD96 COG3 ECI2 RNH1 EGF SPIDR KLK3 NIPSNAP1 MAGEB16 AFM PKIA
DENND1B UFSP1 PRG2 SNAPIN RPS12 CBR1 MTSS2 S100A6 TMEM160 RPS20 GPR156 SMC6 CPA5 LRRC59 FERD3L NTRK2 TMED1 SH3KBP1 HMGCL SCG2 PCDHGB7 ARHGAP24 CHSY1 ARL6 ADCK5
FLYWCH2 TMEM209 KCNK13 SNAP23 IL22RA1 ITGB3BP ZNF524 UBE2O GNAT2 TTC29 SP110 TMEM165 JRKL PXN SCNN1G FUCA2 MOSMO INMT RPL19 EIF1AD SDC2 PGAP4 GJB2 OSGEP GPR22
SYNPO2L FAM53A OXA1L CARTPT KTI12 HSD17B10 ACADS RASSF7 CHURC1 GML STBD1 NCOA4 LTBP4 BCL2L10 RNF151 PFDN5 RNF19A MEGF6 PRRC2C EYA1 CAND2 OPRL1 SYT5 IRGC GAPVD1
CLCN1 TMEM202 CD200 UBIAD1 ZBTB17 ALPK1 IL13RA1 GDF9 ISG15 ZNF444 STN1 DLX3 CTNS TESPA1 RNF145 LMAN2L MCRIP2 GNL2 EDC4 REG3G HOXB13 DLX5 ADIPOQ MEX3D TEX11
CLCA1 MYCBP2 FAM216A TMPRSS11D HTR3B EIF3M FLII RAD9A IGSF1 CXCR1 PALLD NCOA5 GPR85 AGPAT5 PPP6R1 HSP90B1 RARA USF2 AMPD2 NUDT18 ELOVL3 SHTN1 SMARCAL1 VDR LENEP
CNGA2 MCTP1 SUGP2 TRANK1 EVL CASTOR1 ZNF8 ARFGAP2 MSTO1 ITK UBR4 EPB41L5 RPL12 SLC25A36 CPA1 ZNF569 TRIB3 CMC1 CFAP52 MUC15 CFAP20 DUS4L LOX PSMB7 YEATS4
LEPR SFRP2 KIDINS220 FGF23 ACCS AUP1 GBP7 ACO1 MLC1 FXYD1 TOR1B LANCL1 PPP1R16A COL5A2 PDC IL1B RGL2 CFAP68 UBE4B MCEE ISL1 AXL MARCHF8 RWDD2A ACP2
RNMT LRRC40 CD9 FZD10 SYS1 SAV1 UNC45B NFAT5 CLEC4A KY SMARCA1 GAS2L1 ACSF3 GTSE1 LONRF3 DDX18 LMF1 ST8SIA3 REEP5 A3GALT2 PHYH NUP58 DNAJB14 KANSL1L GNPDA1
DRC1 ZBP1 SERPINA3 LAG3 CIZ1 HSD17B6 MYOZ1 MRPS34 FBXO2 EPYC SLC61A1 NEK8 EXOSC2 GPANK1 SLC25A43 FHIT CFAP418 BCL2L2 DPYSL5 TMEM53 TM9SF4 PER3 MAP7 EID2B KCNE3
TMEM9 BHMT2 ATAD3A PLK1 CHFR IL17B FAM220A ITGAM TNFRSF19 ZNF43 GABPB1 CALHM5 USB1 DAPL1 AARSD1 IP6K2 RAN CD300LB KCTD11 ZNF580 YY1 TRAFD1 RLN1 HSF2 PTPRO
BTNL2 ZNF764 USP22 SPTLC1 NR3C1 EPHX1 INSL5 KATNA1 CPSF3 TOP1MT SSR3 LRP6 SPAM1 GPR84 SRSF2 RNF170 TULP4 LOC101929469 SARNP IL1R2 ISLR MGAT1 GLRA3 ATP6V0A1 ZBTB18
TAF9B TPPP3 PLG ZNF394 XPO4 EARS2 KLKB1 TMEM14C KCNC4 PRSS45P CMTM8 FCRLA IFT54 LRP2 RANGAP1 BNC1 CIC SMC2 ATP13A2 ELL SRCAP RALGAPB STX3 MALL ATP6AP1
LY6D LEPROTL1 HNF4G PAX9 NUDT11 ITM2B CREB5 LMTK3 TAT UTP18 TPRG1L TMED10 RUMY1 ZBTB20 CCDC106 KDM4B HAO2 CER1 PWWP3B RNPC3 TEX44 MRI1 MC3R APBB1 TMEM9B
GFRA2 FRZB KCNN3 DUSP19 ANGPTL4 SDF4 RBM12B CCDC159 IRX4 CIMAP1D GPRASP3 B3GALT4 RECQL5 MIER2 MPO MTERF4 CCDC138 LCMT2 AGTR1 LONP2 NUDT1 CCDC82 ZNF23 UBE2I USP7
PEX11G RNF38 KLHL36 CBX2 NPHP3 ZNF76 CFAP58 SLC5A12 PIEZO2 GDPD4 PRR14 SCARB2 EXOC3L2 TMEM201 CENPF B3GNT7 LGALS4 AR ZNF22 ERMAP ITGB5 PCDHGB1 PEX6 ABHD14B TOMM6
ATG10 H2BC10 GHRHR TRIM63 DDX49 KERA TENT5D WIPF1 MRPL16 MARCHF4 S100G CNN2 CISD2 LYZL6 PRNP RHCG BUB1 SPAG7 AMT TRIM56 BPIFA1 CCDC59 ENPP1 NOP16 PUDP
SLC7A5 AQP3 TTLL6 MMP1 ASH1L MAN1B1 POLD2 OTP LRP11 PDSS1 IZUMO1 UHMK1 KNL1 CCDC28B TCP1 ISYNA1 SEMA3C MCM5 LIME1 TNRC6A DYRK1A PTF1A ALDH1L2 WNT7B ACSS1
METTL6 FST NALF1 MKRN1 DNAJC9 RPL30 RPAP1 PROKR2 MACO1 IFNGR1 PDIK1L MDC1 EPHX3 ATOH1 BMP4 U2AF2 CADM1 CDKN3 HSF5 LAMTOR4 DCPS POU2AF3 XRCC2 THAP1 IDS
RHAG PRPSAP2 RNF138 PDHA1 PIGV CRYBB1 CNEP1R1 MMP8 CMTM3 RMDN2 GPX6 SKAP1 XIRP1 ASB15 POLR1D ATAT1 BRD8 MFSD1 RPS28 YAE1 RTL1 GRIPAP1 DDI2 C1orf35 IL24
MBD3 CYTH1 AP1G2 OR9A2 PDGFD ARMC10 SLC25A32 OSTM1 PLEKHF2 ELAVL2 POMC SSH2 GPX8 FTH1 ELP1 ATE1 CMSS1 MMUT SLC4A1 IGF2R ENO4 C11orf65 INIP MORF4L2 SYCP2
CSNK2A1 NOL4L PCDHB14 NUP98 RPL23 ZMYND8 CD1D GRAMD2A SLC10A2 PPP4C TFAP2C ZBTB37 TMLHE SUOX H2AZ2 CA8 MCCC1 MRPS23 FERMT2 CRLF2 BDKRB1 SGSM2 RBM39 MANBAL PIRT
SMC5 ZMAT5 SRP54 OGDH PRELP XIAP POC1B DEGS2 ZFP62 HDGFL3 PTPN14 IL4I1 C4orf46 TRIM28 GADL1 MXD4 SLA2 ACVR1C SDS CATSPER1 TIMCC CIMAP1C LMO7 AADAC ALDH2
ADGRF5 OSBPL2 P3H4 PRMT6 C1QB TMEM97 TTC24 SPINK5 SPTSSA GPR174 A1CF OR51E1 CEBPG AMIGO2 SLC7A11 MKRN2OS IRF7 NAGA ZFYVE19 ARPC1B MRGPRG SMCO1 ODAPH SSR4 CYB561D1
SMTN WDR35 RNF40 PRR5 CFL2 GPC2 FN1 PDLIM2 MRPL51 PRPF18 LTV1 CTDSP1 SLFN5 TRIM39 GNB1L MROH7 RFC5 KIF13A SECTM1 APLNR AHNAK TXNDC15 GFER IFT81 HAS1
CDCA8 CHPT1 EXOC3 CR1L HSD17B14 BAMBI GRXCR2 ZNF24 SMURF2 CAPN5 HIVEP3 GPR35 PLA2G15 CD3E MTCL3 ABCC12 TPPP C1S SCN10A CDK10 OR4C3 CWC15 MUSTN1 MEP1A ELF2
CCDC77 PLAAT3 PAPSS1 SSTR1 TMEM135 SLC19A2 HACD1 RBM4B EMILIN2 CREG2 ZSCAN29 DZIP3 ZFP37 CRYGD ERBB2 KDF1 MAP2K2 AMFR KRTCAP3 NYX MATCAP1 FAM20B C19orf47 NDUFS6 JUND
ERP29 FREM1 PLCD1 CCDC13 MAGEA11 HOXD10 ALG14 NDUFV3 C6orf118 RYR3 TBX19 RNF144B GMDS SMYD4 EEFSEC GMNC IL17D LRRC43 APOC2 ALPK3 SLC12A9 CATSPERG DIO2 PARP4 NFYC
MS4A7 ETS2 TMED3 SEM1 GGCX SFT2D2 USP43 NIPAL4 CLEC7A VSIR APPBP2 PKP1 OAZ1 GPT TIMP2 SPRED3 DCTPP1 GPS1 CCNB1 IGFBPL1 MTARC2 LCN2 TTYH1 CDX1 RNASE10
FKBP10 TNFAIP2 RPS6KL1 SLCO1A2 SLC16A14 DNHD1 NRG4 PECR ARPC1A CDK12 PGM1 C5orf46 GLIS2 PTGES3L PCDHB16 KLHL34 GPRC6A EMG1 SLC38A7 DPP4 WDR47 PPIH VILL METTL25B ERG
RFX7 RCN2 PDHB TMX2 MRPL24 CENPT CSF1 APOA2 CHD4 DNA2 PLA2G2D SENP6 ASPM BSDC1 PCBD1 IKBKB FAM199X KANSL3 TOMM40 RBM47 AGPAT4 C20orf141 TERB1 SLC35H1 ABCC4
UGT2B28 SLC41A1 N4BP1 COMMD3-BMI1 IMPG1 SLC6A15 C1orf54 BARHL2 NLRP3 RNF130 F10 PTS OVCH2 ZNF639 CAPN10 MZT2A MANSC1 ADAM10 NCAPD3 NR1D1 B3GALNT1 PDIA3 HCRTR1 MPND HIGD1C
ZNF423 LAMB2 AKAP8 RWDD2B ZFHX3 MMRN2 ADAM29 MRPL43 INTS3 DDX56 LRRC66 AGPAT2 TMEM229A ALCAM PRSS33 CNPY4 HLF TMEM242 ETV6 SLMAP SERPINB12 AZIN2 ZBTB14 ANGPTL7 GET1
MAPRE3 MRPL50 CDS2 KHSRP APOA4 P2RY1 FRG1 ARR3 ZNF334 ARL9 NUDT21 ETV4 PIK3C3 CD5L PABIR1 GSX1 SHH COPZ1 POMGNT2 C17orf58 TPD52 STMN4 BLOC1S4 ABCC10 AGXT
NSD2 WIF1 RASSF1 MYBPC2 LRCH4 GNG4 DMTN RPS6KB2 C1D ANKRD6 FBXW5 KRT81 REST GSDMA RHEBL1 REEP2 ACTG2 KCNA5 PPAT ENTPD1 MAML3 MDFI COPA SMIM23 CHAC1
TBL1X NGRN SLC67A1 ISM1 SOCS4 RPP40 COQ4 USP16 PIGF GPN3 LAP3 TBC1D21 SLC2A4 IFT172 SAA2-SAA4 AKAP1 HIPK1 ARHGEF15 MDM4 EFHD1 OR52L1 COMMD4 FAM193A SFXN2 REL
SBF2 ANAPC1 UQCRQ SSPOP PEX12 CYB561D2 CCDC122 TAC3 ASB5 CDC7 GIMAP4 EIF4A3 AMY2B HARBI1 CSPP1 FBLN1 IL17RE TNFRSF12A MRPS5 KLK12 CD300LF IKZF1 NOP9 AFDN SEZ6L2
SF3A1 MIB1 NRSN1 SPEF2 UHRF1 PTDSS2 DPEP1 GLUD1 ZC2HC1A MALSU1 RHOT2 LGALS9B SNCAIP DNMT1 HNRNPH3 ARL10 SDAD1 ITPR2 MAOB CREM TSC22D1 GRHL1 TMEM220 DLX2 PKHD1L1
PPOX SELL ADTRP PNLIP GRIP2 MAN2C1 UBA3 HESX1 TRA2B ACOX1 RUSC1 MYH10 LNPK SRSF1 GRM8 PGLYRP2 NSMCE1 TMEM50A FBXO43 NUMA1 AQP9 ETNK1 TXNDC9 DCAF13 DUSP26
RAD51AP1 CSNK1G1 RAB11FIP3 TIRAP EPB41L4B CETN3 MAGEE2 NPHS2 TRAF7 R3HDML CAMSAP1 BCAT2 GPC6 ZCWPW1 TEX13A AVPR2 KISS1 MOB3A OTUD6A MRGPRX2 BIRC3 KRT14 OGFOD3 ACADVL CBX5
MAPKBP1 KLHDC8B SPRY4 SLC45A2 RPS4Y1 FN3K TPP1 ERLIN2 KLHL5 SULF2 VMAC STRA8 SEC31B EIF2B4 SPACA3 TEX55 GDPD3 IFIT1B CTNNB1 ADCY7 PRDX6 SCAMP4 FKBP3 RPAP2 ANKRD17
PRUNE2 MATN1 B3GNT8 SEC61A2 RGS9 EDEM1 BEAN1 DYNLT4 NRM KATNB1 NSMCE4A PTOV1 EIF5A ZNF800 DUSP7 PARG SOAT1 MARK4 LY6E

Set: superficial part of arcuate nucleus
